histone H3K36me2/H3K36me3 demethylase activity
Macaca mulatta, Gene Ontology annotations

Catalysis of the removal of a methyl group from a tri- or a dimethyl-lysine residue at position 36 of the histone H3 protein. This is a dioxygenase reaction that is dependent on Fe(II) and 2-oxoglutarate.

Identifier: GO:0140681
Synonyms: histone H3-tri/dimethyl-lysine-36 demethylase activity
Parent terms: is a histone H3K36 demethylase activity
Aspect: molecular function
Evidence codes: IEA electronic annotation

Genes annotated directly (1):
- KDM4A (lysine demethylase 4A): enables, IEA
